# embryonic organ morphogenesis

Organism: Homo sapiens
Source: miEAA, miRPathDB GO Biological process mature

microRNAs (19):
- hsa-miR-101-3p
- hsa-miR-133b
- hsa-miR-138-5p
- hsa-miR-140-5p
- hsa-miR-141-3p
- hsa-miR-199a-5p
- hsa-miR-200a-3p
- hsa-miR-200b-3p
- hsa-miR-200c-3p
- hsa-miR-203a-3p
- hsa-miR-206
- hsa-miR-22-3p
- hsa-miR-223-3p
- hsa-miR-324-3p
- hsa-miR-3618
- hsa-miR-376c-3p
- hsa-miR-451a
- hsa-miR-8089
- hsa-miR-9-3p
